cellular response to exogenous dsRNA
Danio rerio, Gene Ontology annotations

Any process that results in a change in state or activity of a cell (in terms of movement, secretion, enzyme production, gene expression, etc.) as a result of an exogenous double-stranded RNA stimulus.

Identifier: GO:0071360
Synonyms: cellular response to exogenous double-stranded RNA
Parent terms: is a response to exogenous dsRNA; is a cellular response to dsRNA
Aspect: biological process
Evidence codes: IBA biological aspect of ancestor

Genes annotated directly (1):
- cgasa (cyclic GMP-AMP synthase a): involved in, IBA
